GO term: cadmium ion binding
Species: Xenopus tropicalis
Database: Gene Ontology annotations
Description: Binding to a cadmium ion (Cd).
Identifier: GO:0046870
Synonyms: cadmium binding; Cd ion binding
Parent terms: is a transition metal ion binding
Aspect: molecular function
Evidence codes: IBA biological aspect of ancestor

Genes annotated directly (1):
- slc11a2 (solute carrier family 11 member 2): enables, IBA
